Relations of Homo sapiens GPR180 in curated interaction databases, through Pathway Commons

GPR180 interacts with ATP2A3 (BioGRID) [PMID 33961781]; CD40 (BioGRID) [PMID 33961781]; CLU (BioGRID) [PMID 26186194]; ELAVL1 (BioGRID) [PMID 19322201]; ENTPD2 (BioGRID) [PMID 33961781]; ENTPD7 (BioGRID) [PMID 33961781]; FFAR1 (BioGRID) [PMID 33961781]; FPR2 (BioGRID) [PMID 33961781]; LMBR1L (BioGRID) [PMID 31073040]; LPAR2 (BioGRID) [PMID 33961781]; OSBPL8 (BioGRID) [PMID 33961781]; P2RY1 (BioGRID) [PMID 33961781]; PRKN (BioGRID) [PMID 35256949]; S1PR1 (BioGRID) [PMID 33961781]; S1PR4 (BioGRID) [PMID 33961781]; SGCA (IntAct/BioGRID) [PMID 26186194, 28514442, 33961781]; SPPL2B (BioGRID) [PMID 33961781]; TGOLN2 (BioGRID) [PMID 35696571]; TMEM106B (BioGRID) [PMID 33545068]; TMEM17 (IntAct/BioGRID) [PMID 26638075]; TMEM63A (BioGRID) [PMID 33961781]; TPST2 (BioGRID) [PMID 33961781].